Organism: Gallus gallus
Source: Gene Ontology annotations
Aspect: biological process
Evidence codes: IBA biological aspect of ancestor; IEA electronic annotation; IMP mutant phenotype; ISS sequence or structural similarity

Genes annotated directly (6):
- MYO1A (myosin IA): involved in, IMP PMID:11208127
- RAB10 (RAB10, member RAS oncogene family): involved in, IEA; ISS
- RAB5B (RAB5B, member RAS oncogene family): involved in, ISS
- RAB5C (RAB5C, member RAS oncogene family): involved in, ISS; IEA
- TOM1 (target of myb1 membrane trafficking protein): involved in, ISS; IEA
- WASHC1 (WASH complex subunit 1): involved in, ISS

Genes annotated directly: involved in, IBA (19):
- A0A8V0YM68
- ALS2 (alsin Rho guanine nucleotide exchange factor ALS2)
- ALS2L (ALS2 C-terminal like)
- ARL8A (ADP ribosylation factor like GTPase 8A)
- ARL8B (ADP ribosylation factor like GTPase 8B)
- ARL8BL (ADP-ribosylation factor-like 8B-like)
- BLOC1S1 (biogenesis of lysosomal organelles complex 1 subunit 1)
- BLOC1S2 (biogenesis of lysosomal organelles complex 1 subunit 2)
- CLEC16A (C-type lectin domain family 16 member A)
- EPS15 (epidermal growth factor receptor pathway substrate 15)
- EPS15L1 (epidermal growth factor receptor pathway substrate 15 like 1)
- ITSN1 (intersectin 1)
- ITSN2 (intersectin 2)
- REPS1 (RALBP1 associated Eps domain containing 1)
- REPS2 (RALBP1 associated Eps domain containing 2)
- VPS16 (VPS16 core subunit of CORVET and HOPS complexes)
- VPS4B (vacuolar protein sorting 4 homolog B)
- ZFYVE16 (zinc finger FYVE-type containing 16)
- ZFYVE9 (zinc finger FYVE-type containing 9)

Genes annotated directly: involved in, IBA; IEA (6):
- AP5M1 (adaptor related protein complex 5 mu 1 subunit)
- SNX18 (sorting nexin 18)
- SNX33 (sorting nexin 33)
- TMCC1 (transmembrane and coiled-coil domain family 1)
- VPS4A (vacuolar protein sorting 4 homolog A)
- WASHC4 (WASH complex subunit 4)

Genes annotated directly: involved in, IEA (12):
PICALM, ABCA1, SNX27, AP5Z1, CDC50A, RAB35, SGSM3, VTI1A, LAMTOR1, RAB22A, ANKFY1, BLOC1S6

Further genes annotated to more specific terms (140):
TUSC5, TRAPPC2L, PREPL, RCSD1, NSG1, ANKRD27, LEPROTL1, EHBP1L1, TBC1D5, TBC1D10A, RUFY1, RAB7A, ATG14, CHMP3, ARL4C, DOP1B, MVB12A, VPS35, WDR91, GRIP2, STAM, VPS51, ARL1, DSCR3, SNX8,
RILP, VPS54, RAB8A, SNX16, PHETA2, VTA1, A0A8V0Y0L8, VPS13B, EVI5, LEPROT, CHMP6, HGS, CLTC, TBC1D14, EHD3, CHMP2B, PIKFYVE, BECN1, UBXN6, UBE2O, DENND2A, HOOK3, UHRF1BP1L, SEC23A, LMTK2,
GBF1, CHMP5, HEATR5A, WDR81, DENND5A, A0A8V0ZNI0, PTPN23, TMEM87B, SGSM2, LYST, RAB11FIP3, AP3D1, MICALL1, VAMP4, RHOBTB3, ARF6, CHMP4B, RAB11A, RNF126, GRIP1, LOC107049991, RAB8B, CMTM6, VTI1B, DMXL2,
SORL1, PHETA1, RAB26, VPS26A, CHMP7, VPS36, VPS50, SNX5, SNX17, MICALL2, SNF8, GCC2, CHMP1B, DENND1A, C16orf62, HEATR5B, VAMP3, CHMP1A, DMXL1, A0A8V1ABB1, LRRC7, RAB7L1, VPS29, SCRIB, WASHC2C,
HOOK1, RIC1, RBSN, SNX1, RAB14, SNX7, RAB6A, CHMP4C, RAB11FIP4, SEC16A, CLTCL1, TRAPPC10, DENND1B, CLN5, RAB17, ACAP2, EHBP1, DYNC1LI1, STX10, PIK3R4, CHMP2A, STX16, CCDC93, AKTIP, STX8,
FHIP1B, VPS53, EHD4, DOPEY2, TBC1D23, SORT1, GGA1, SNX4, TMF1, EMP2, YKT6, TRAPPC2, VPS29L, TMEM50B, ANKRD50

GO term: endosomal transport
The directed movement of substances mediated by an endosome, a membrane-bounded organelle that carries materials enclosed in the lumen or located in the endosomal membrane.
Identifier: GO:0016197
Synonyms: endosome localisation
Parent terms: is a vesicle-mediated transport; is a intracellular transport
Child terms with annotated genes: endocytic recycling (60); endosome transport via multivesicular body sorting pathway (23); retrograde transport, endosome to Golgi (64); vesicle-mediated transport between endosomal compartments (20); synaptic vesicle endosomal processing (5)
